Organism: Candida albicans SC5314
Source: Candida Genome Database phenotype annotations

Genes whose perturbation gives this phenotype (1):
- ENO1 (phosphopyruvate hydratase): overexpression, heterozygous diploid, classical genetics PMID:38995732

Phenotype: resistance to chemicals: increased (isobavachalcone)
Parent terms: is a resistance to chemicals: increased
